Organism: Homo sapiens
Source: Enrichr library DisGeNET
Set type: genes associated with a disease
Resource: https://www.disgenet.org

Genes (11):
AAAS, APP, BCL2, BRAF, DUSP6, IMP3, NKX2-1, NRAS, PER2, TG, TSHR

Set: Poorly Differentiated Thyroid Carcinoma
